Organism: Homo sapiens
Source: ChEA3 tissue library, lung
Content: genes co-expressed with the factor in samples of this tissue

Co-expressed genes (300):
ACTL6A, RP11-561N12.1, ZNF311, CCT3, SNRPCP10, CCT5, PPIL1, XPO5, ABCE1, DSCC1, LHB, FARSB, PES1, GEMIN5, BZW2, CSE1L, EBNA1BP2, PDCD11, TSN, NIF3L1, GTPBP4, BYSL, GART, DCUN1D5, CCDC86,
FARSA, WDR75, TSR1, TRMT1, DUS2, CAD, ABCF2, CSTF2, PLEKHG4, ANLN, NOL11, NOLC1, EIF3B, PAICS, KRT8P2, AGPS-DT, PSMG1, CCT6A, CCT4, ATAD3A, NSUN2, RRP1B, IMPDH2, UHRF1, PEX12,
SIGMAR1, SLC35F2, PRPS1, SRPK1, XXBAC-BPGBPG34I8.1, ARMC6, HSP90AB1, UTP14A, NOC2L, UTP4, VARS1, WDR46, CCT2, PSMD2, RSL1D1, TRMT6, GNPNAT1, FOXRED1, NARS1, FH, TOMM34, ZWINT, OR51B3P, MRGBP, TRAP1,
RP11-231P20.5, KRT18P3, RACGAP1, DENR, RP11-713C19.1, PAK1IP1, CCT8, IGKV1OR1-1, ADISSP, PSMC1, NPM1, POLD2, PRMT5, MRPL3, C1QBP, RP11-571M6.15, RP11-589M4.2, CDK1, PHB1, EARS2, NIFK, NDC1, CTB-60B18.10, PPM1G, IDH3B,
RRS1, CCER2, WDR3, DHX33, CDC20, TTI1, MORF4L2, TPX2, RFC4, TRMT61A, FASTKD4, KIF2C, KIF4A, ARPC1A, FTSJ3, INTS13, FAM86C1P, NR2C2AP, ACTR5, POLR1B, DDX56, GARS1, HSPD1, TEDC2, NAT10,
COIL, CCT7, COA4, PLAC1, NETO2, RIOX2, TWNK, LYSMD1, DEPDC1, SMYD5, TOP1MT, CDC25A, XRCC5, MRPL11, PUM3, BCCIP, EXOSC2, RRP9, STIP1, TRMT5, WDR43, SMG8, NUP205, MRPS9, EIF3D,
MSTO2P, ATIC, PRMT3, PPAT, CLNS1A, MSH2, DLAT, SERBP1, MCM2, CDCA5, KPNA2, SHCBP1, AIFM1, TRIM28, FIGNL1, ENTR1, DNAAF5, EIF4A1, WDR18, RTN4IP1, SLC5A6, CENPO, RP11-397E7.1, TTK, GTF3C3,
CTD-2315A10.1, FASTKD3, HEATR1, WDR77, BUB1B, ATAD2, RPS5, RPF2, ZNF560, METAP1, MRPL21, EPRS1, IPO4, RUVBL1, SF3B3, OR7E11P, DARS2, MCM4, SMPD4, RRP36, PSMD14, UTP15, IFRD2, HARS1, POLE2,
EFTUD2, NUDCD1, BCS1L, TCOF1, ELAC2, CDC23, MTHFD1, TNFRSF12A, CTU2, CGB8, DKC1, SPAG5, NAA15, CGB7, CDC45, PPP1R14B, TIMM44, ATPSCKMT, DNMT1, RARS1, PNO1, LRRC40, NCAPG, KRT18P65, COA7,
XAGE1B, ATP5F1B, WDHD1, PARS2, AHCY, MSTO1, SF3A3, NONO, AHSA1, NUF2, NUCLEOLIN, NDUFV1, NOB1, LMNB2, SYCE2, PLK1, SIRT6, EIF3I, RAN, URB2, TUBB, SLC25A39, DCAF13, PIGW, SMS,
C19orf18, OTUD6B, TUBG1, NLE1, AC007790.4, NSF, AATF, GTF2H4, KARS1, MRTO4, DDIAS, MRPL45, ERI3, EIF5A, BOP1, HSF2BP, TOMM70, DPM1, TFB2M, MRPL37, PSPH, GLO1, PFDN6, POFUT1, MRPL24,
CDC37, PSME3, UCK2, RP11-178C3.6, PLRG1, HPDL, TARS1, MDH2, U2AF2, RFWD3, HDGF, DUS3L, RUVBL2, NCAPH, CDK7, THOP1, POLR3F, RP11-564D11.3, POP1, FASTKD1, XRCC6, TPD52L2, LRRC59, RPP25, CKAP5

Transcription factor: ZNF239 (zinc finger protein 239)
